# mucinous adenocarcinoma

Organism: Rattus norvegicus
Source: Alliance of Genome Resources disease annotations
Evidence codes: IEA electronic annotation

An adenocarcinoma that derives from epithelial cells originating in glandular tissue, which produce mucin.

Associated genes (6):
- Muc1 (mucin 1, cell surface associated): implicated via orthology, IEA based on MUC1 (Hsa)
- Muc2 (mucin 2, oligomeric mucus/gel-forming): marker via orthology, IEA based on MUC2 (Hsa)
- Muc4 (mucin 4, cell surface associated): marker via orthology, IEA based on MUC4 (Hsa)
- Muc5ac (mucin 5AC, oligomeric mucus/gel-forming): marker via orthology, IEA based on MUC5AC (Hsa)
- Muc6 (mucin 6, oligomeric mucus/gel-forming): marker via orthology, IEA based on MUC6 (Hsa)
- Zfhx3 (zinc finger homeobox 3): marker via orthology, IEA based on ZFHX3 (Hsa)

Further genes annotated to more specific terms (1):
Stk11

Identifier: DOID:3030
Synonyms: Colloid Carcinoma; colloid carcinomas; Mucinous Adenocarcinomas; Mucinous Carcinoma; mucinous carcinomas; mucin-producing adenocarcinoma
Parent terms: is a adenocarcinoma; is a Cystic, Mucinous, and Serous Neoplasms
Child terms with annotated genes: cervical mucinous adenocarcinoma (1)
